Organism: Mus musculus (genes given as human orthologs)
Source: Harmonizome dataset MPO Gene-Phenotype Associations
Set type: phenotype
Association: gene-phenotype associations from phenotyping studies of knockout mice
Measurement: association by various assays depending on phenotype

Genes (7):
BICC1, CFTR, CYS1, INVS, PKD1, PKD2, PKHD1

Set: dilated pancreatic duct
an increase in volume of the luminal space of the excretory duct of the exocrine pancreas that collects fluid containing digestive enzymes and transports it to the duodenum (Mammalian Phenotype Ontology, MP_0009144)
Link: http://www.informatics.jax.org/searches/Phat.cgi?id=MP:0009144
